Organism: Mus musculus
Source: MSigDB 2026.2.Mm, Mammalian Phenotype Ontology

Members (6):
- C1qtnf6 (C1q and tumor necrosis factor related protein 6)
- Ccl3 (C-C motif chemokine ligand 3)
- Ccr1 (C-C motif chemokine receptor 1)
- Cfh (complement component factor h)
- Fas (Fas cell surface death receptor)
- Ikzf3 (IKAROS family zinc finger 3)

Gene set: MP_ABNORMAL_TYPE_III_HYPERSENSITIVITY_REACTION
anomaly in the tissue injury mediated by immune complexes; generally involves immune complexes formed in the blood via Abs encountering circulating Ag-Ab complexes then deposit in tissues (especially blood vessels and glomeruli), induce complement activation, and result in tissue injury
Exact source: MP:0002533
